microRNA set: TGF-β1
Species: Homo sapiens
Database: miEAA, NPInter mature

microRNAs (1):
hsa-miR-139-3p
